autosomal agammaglobulinemia
Homo sapiens, GenCC gene-disease validity submissions

Identifier: MONDO:0011096

Genes (10):
- IGLL1 (immunoglobulin lambda like polypeptide 1): supportive (autosomal dominant, Orphanet) PMID:9419212
- CD79A (CD79a molecule): supportive (autosomal dominant, Orphanet) PMID:11920841
- PIK3R1 (phosphoinositide-3-kinase regulatory subunit 1): supportive (autosomal dominant, Orphanet) PMID:22351933
- LRRC8A (leucine rich repeat containing 8 VRAC subunit A): supportive (autosomal dominant, Orphanet) PMID:14660746
- TCF3 (transcription factor 3): definitive (semidominant, ClinGen) PMID:8001125 PMID:19752184; supportive (autosomal dominant, Orphanet) PMID:24216514
- CD79B (CD79b molecule): supportive (autosomal dominant, Orphanet) PMID:17675462 PMID:17709424
- BLNK (B cell linker): supportive (autosomal dominant, Orphanet) PMID:10583958
- SPI1 (Spi-1 proto-oncogene): supportive (autosomal dominant, Orphanet) PMID:33951726
- PIK3CD (phosphatidylinositol-4,5-bisphosphate 3-kinase catalytic subunit delta): supportive (autosomal dominant, Orphanet) PMID:22351933
- IGHM (immunoglobulin heavy constant mu): supportive (autosomal dominant, Orphanet) PMID:8890099
